Disease: RNASET2-deficient cystic leukoencephalopathy
Species: Homo sapiens
Database: Alliance of Genome Resources disease annotations
Description: A leukodystrophy that is characterized by non-progressive leukoencephalopathy, bilateral cysts in the anterior part of the temporal lobe, cerebral white matter anomalies and severe psychomotor impairment.
Identifier: DOID:0081007
Synonyms: Cystic Leukoencephalopathy; Cystic Leukoencephalopathy without Megalencephaly; infantile-onset RNASET2 deficient cystic leukoencephalopathy; LEUKOENCEPHALOPATHY, CYSTIC, WITHOUT MEGALENCEPHALY; RNASET2-RELATED CONDITION
Parent terms: is a autosomal recessive disease; is a leukodystrophy; is a Leukoencephalopathies; is a Cysts
Evidence codes: IAGP association of genotype and phenotype; IEA electronic annotation

Associated genes (1):
- RNASET2 (ribonuclease T2): implicated via orthology, IEA based on rnaset2 (Dre) | implicated, IAGP
